Organism: Homo sapiens
Source: miEAA, miRTarBase mature

microRNAs (2):
- hsa-let-7i-5p
- hsa-miR-423-5p

microRNA set: ARPC1A
